# mmu-miR-130b-3p

Organism: Mus musculus
Source: Enrichr library miRTarBase 2017
Set type: experimentally supported targets of a microRNA
Resource: http://mirtarbase.mbc.nctu.edu.tw/

Genes (16):
Acbd5, Arrdc3, Chrna7, Fgfr1op2, Homez, Inpp5e, Irf1, Kdm2a, Map3k12, Meox2, Nfia, Rhod, Snx27, Tgfb1, Timp2, Tmem25
